Disease: Oculoskeletodental Syndrome
Species: Rattus norvegicus
Database: Rat Genome Database disease ontology annotations
Identifier: DOID:9006582
Synonyms: CATARACTS, EARLY-ONSET, WITH SKELETAL AND DENTAL ANOMALIES; OCSKD; OCULOCEREBRODENTAL SYNDROME; PIK3C2A-RELATED CONDITION
Parent terms: is a cataract; is a Facies; is a Tooth Abnormalities
Evidence codes: ISO sequence orthology

Genes annotated directly (1):
- Pik3c2a (phosphatidylinositol-4-phosphate 3-kinase, catalytic subunit type 2 alpha): ISO from OMIM; ISO from ClinVar PMID:25741868
